Relations of Homo sapiens CALN1 in curated interaction databases, through Pathway Commons

CALN1 interacts with CETN1 (BioGRID) [PMID 33961781]; CNR1 (IntAct) [PMID 30073165]; DCAF6 (IntAct/BioGRID) [PMID 28514442, 33961781, 36688959]; DNAJC30 (IntAct/BioGRID) [PMID 32296183]; FATE1 (IntAct/BioGRID) [PMID 32296183]; LIME1 (IntAct/BioGRID) [PMID 32296183]; MAL (IntAct/BioGRID) [PMID 32296183]; NCS1 (IntAct) [PMID 30073165]; PLP1 (IntAct/BioGRID) [PMID 32296183]; PRKN (BioGRID) [PMID 35256949]; SEC22A (IntAct/BioGRID) [PMID 32296183]; SLPI (IntAct/BioGRID) [PMID 32296183]; SYCE1L (BioGRID) [PMID 32296183]; USE1 (IntAct/BioGRID) [PMID 32296183].